Spastic Paraparesis
Rattus norvegicus, Rat Genome Database disease ontology annotations

Mild or moderate loss of motor function accompanied by spasticity in the lower extremities. This condition is a manifestation of CENTRAL NERVOUS SYSTEM DISEASES that cause injury to the motor cortex or descending motor pathways.

Identifier: DOID:9002598
Synonyms: Spastic Lower Extremity Weakness; Spastic Parapareses
Parent terms: is a Paraparesis
Child terms with annotated genes: HTLV-1-associated myelopathy/tropical spastic paraparesis (13); CATARACTS, SPASTIC PARAPARESIS, AND SPEECH DELAY (1)
Evidence codes: ISO sequence orthology

Genes annotated directly (26):
- Adgrb2 (adhesion G protein-coupled receptor B2): ISO from ClinVar PMID:28891236
- Agrn (agrin): ISO from ClinVar PMID:25741868
- Arsa (arylsulfatase A): ISO from ClinVar PMID:11777924
- Cacna1a (calcium voltage-gated channel subunit alpha1 A): ISO from ClinVar PMID:28492532
- Ctnnb1 (catenin beta 1): ISO from ClinVar PMID:25741868
- Cul4b (cullin 4B): ISO from ClinVar PMID:25741868
- Cyb5r3 (cytochrome b5 reductase 3): ISO from ClinVar PMID:25741868
- Dars1 (aspartyl-tRNA synthetase 1): ISO from ClinVar PMID:25741868
- Dars2 (aspartyl-tRNA synthetase 2 (mitochondrial)): ISO from ClinVar PMID:25741868
- Dnm1l (dynamin 1-like): ISO from ClinVar PMID:20696759
- Dnmt1 (DNA methyltransferase 1): ISO from ClinVar PMID:25741868
- Fa2h (fatty acid 2-hydroxylase): ISO from ClinVar PMID:25741868
- Far1 (fatty acyl CoA reductase 1): ISO from ClinVar PMID:25741868
- Galc (galactosylceramidase): ISO from ClinVar PMID:24078576
- Gjc2 (gap junction protein, gamma 2): ISO from ClinVar PMID:26354221
- Gnb2 (G protein subunit beta 2): ISO from ClinVar PMID:25741868
- Htra1 (HtrA serine peptidase 1): ISO from ClinVar PMID:25741868
- Kif1a (kinesin family member 1A): ISO from ClinVar PMID:25265257
- Psen1 (presenilin 1): ISO from ClinVar PMID:12493737
- Ptprz1 (protein tyrosine phosphatase, receptor type Z1): ISO from ClinVar PMID:25741868
- Rint1 (RAD50 interactor 1): ISO from ClinVar PMID:25741868
- Slc2a1 (solute carrier family 2 member 1): ISO from ClinVar PMID:15622525
- Spast (spastin): ISO from ClinVar PMID:25741868
- Spg11 (SPG11 vesicle trafficking associated, spatacsin): ISO from ClinVar PMID:18079167
- Tecpr2 (tectonin beta-propeller repeat containing 2): ISO from CTD PMID:23176824
- Th (tyrosine hydroxylase): ISO from ClinVar PMID:20056467

Further genes annotated to more specific terms (13):
Il21, RT1-Bb, Ifnl1, Zeb1, C3, Ctla4, Foxp3, Nfkb1, Tnfrsf18, Il27, Mmp2, Klrk1, Hnrnpa1
